Organism: Homo sapiens
Source: Enrichr library Rummagene kinases
Set type: gene sets mined from supplementary tables of open-access papers
Resource: https://rummagene.com/

Genes (269):
ZFPM1, SNRNP25, TNFRSF10B, ARMCX3, MRPL28, TRIB1, FBXL16, CALCA, SPATA2L, PDIA2, GTF2H5, MCRIP2, MIMS2, SLCO4A1, PBDC1, HMGA1, H3C13, DUS2, ENDOG, H3C14, NAE1, OGFOD1, PNMA2, JAG2, MDGA1,
PODXL2, POLR3K, PUDP, TCEA2, RNPS1, H3C15, MPG, BCKDK, CDX2, ENHO, EDA2R, FLYWCH2, ENKD1, KATNB1, TRAP1, H3C2, TNFRSF10D, CDIP1, MVD, MPHOSPH6, NPPC, TMEM74B, CYBA, CPPED1, NELL2,
BMP6, RHBDL1, ATF7IP2, SLC7A5, SULT1A1, SCAND1, CFDP1, DDB2, KIF26A, ALX4, BAX, PLCG2, RMI2, ACOT2, DDX28, SULT1A4, UBE2C, SQLE, PYCR1, UNKL, MAOA, DNAJA3, GCSH, PDF, ZFP82,
ZNF598, ID3, FLYWCH1, PIGQ, RPS15A, VPS4A, APRT, B4GALNT4, SNX22, HMOX2, LUC7L, SDC1, AKR7A2, HK2, RPS2, HBQ1, DNPH1, NUBP2, AXIN1, NDUFAB1, GABARAPL2, CFAP20, GLB1L2, RFTN1, NME3,
ZNF878, NUTF2, CTXN1, DCTPP1, BMP7, PKP3, ARC, UQCRC2, UQCC4, RPL13, PRMT7, NSMCE1, RPP25, ADAP1, TSPYL2, PALD1, MAPK12, KLF15, SPON1, GINS2, TBX1, THOC6, TSPAN7, DDIT4, CDR2,
BBS2, BBC3, PPDPF, SYDE1, TERF2IP, ELOB, NIP7, TNFRSF10A, ENPP2, DUSP5, UBE2I, BEX2, MACROD1, ZNF771, IRX3, PSMD5, TMEM132E, TUBA1A, CPNE1, CERS1, PGAP4, CHCHD10, RPS21, OLIG1, POU3F3,
ID1, QPRT, TBL3, NSDHL, RPRML, FAM234A, ALKBH2, IER5L, CNRIP1, FBXL6, PHLDA3, RHOT2, GPM6B, MRPS34, FBN1, CEBPD, TMEM186, NDRG1, KCNG1, METRN, METTL26, RBBP7, ARRDC4, RPUSD1, TNFRSF10C,
H1-4, KCTD5, SULT1A2, KHDRBS3, ACTA2, SOX18, CCDC85B, BTG2, UBALD1, HIRIP3, COTL1, SOX11, RBM38, ADRA2C, ACSS1, NEFL, PARN, BEX1, ECI1, TUFM, THEM6, WDR59, STMN3, STUB1, GABRB3,
FAM20C, COX4I1, TELO2, PGP, PFDN4, FAM216A, NDUFB10, DCXR, MESP1, DBNDD1, DEPTOR, CBS, SULT1A3, ACOT1, GPT2, ARMC5, NPRL3, EARS2, AKR7L, TMEM47, LRATD1, RGS16, RAC3, MLST8, NPTX1,
BNIP3, TERT, BARHL2, EXOSC6, CIAPIN1, SLC33A2, ZIK1, VKORC1, GAS6, FGFR3, OXLD1, AKR7A3, DNTTIP1, NALF2, AARS1, ARHGAP22, COQ9, ZNF334, PYCR3, MRPS26, ASB13, MAP1LC3B2, NOB1, NME4, NETO2,
ZNF276, NTHL1, YDJC, METTL9, FDXR, CCND1, NPTX2, PAQR4, CMBL, RHPN1, CHST7, E4F1, WWOX, EMC8, THAP11, MAP1LC3B, MATK, RPS27L, ARHGDIG

Gene list: PMC4872074-supp Gkv1530 nar-03272-v-2015-File014.xlsx-All Downregulated Genes HEK E7-gene Name EPHA3
Study: PMC4872074
